Relations of Homo sapiens BCL2L12 in curated interaction databases, through Pathway Commons

BCL2L12 interacts with AARS2 (BioGRID) [PMID 33961781]; AMY2A (IntAct/BioGRID) [PMID 26186194, 28514442]; ANXA13 (BioGRID) [PMID 33961781]; BAX (IntAct/BioGRID) [PMID 26186194, 28514442, 29749471, 33961781]; BCL2 (IntAct/BioGRID) [PMID 29749471]; BCL2L1 (BIND/IntAct/BioGRID/HPRD) [PMID 11283018, 29749471]; CALML3 (BioGRID) [PMID 33961781]; CDC42BPA (BioGRID) [PMID 33961781]; CIRBP (BioGRID) [PMID 33961781]; DCAF15 (BioGRID) [PMID 31452512]; DNAJC30 (BioGRID) [PMID 33961781]; GATB (BioGRID) [PMID 33961781]; GFM2 (BioGRID) [PMID 33961781]; GSK3B (IntAct) [PMID 29749471]; GYPA (BioGRID) [PMID 33961781]; HNRNPH1 (BioGRID) [PMID 26760575]; HSPA1A (IntAct) [PMID 19376117]; HSPA1B (IntAct) [PMID 19376117]; HSPA4 (BioGRID) [PMID 19376117]; IQSEC1 (BioGRID) [PMID 33961781]; KLK4 (BioGRID) [PMID 33961781]; LARS2 (BioGRID) [PMID 33961781]; MCM3AP (BioGRID) [PMID 33961781]; MTG2 (BioGRID) [PMID 33961781]; PITRM1 (BioGRID) [PMID 33961781].
BCL2L12 interacts with POLG (BioGRID) [PMID 33961781]; PPP1R9A (IntAct/BioGRID) [PMID 26186194, 28514442]; PRKN (BioGRID) [PMID 35256949]; PRORP (BioGRID) [PMID 33961781]; PSME3 (BioGRID) [PMID 33961781]; PSME3IP1 (BioGRID) [PMID 33961781]; PSMG3 (BioGRID) [PMID 33961781]; PSMG4 (BioGRID) [PMID 33961781]; S100A6 (BioGRID) [PMID 33961781]; SARDH (BioGRID) [PMID 33961781]; SGTA (BioGRID) [PMID 21988832]; TNIP2 (BioGRID) [PMID 27609421]; TP53 (BioGRID) [PMID 20837658]; UBC (IntAct) [PMID 19376117]; USP34 (BioGRID) [PMID 33961781]; VARS2 (BioGRID) [PMID 33961781]; ZYG11B (BioGRID) [PMID 33961781].